Organism: Bos taurus
Source: Gene Ontology annotations
Aspect: biological process
Evidence codes: IBA biological aspect of ancestor; IEA electronic annotation; ISS sequence or structural similarity

Genes annotated directly (7):
- TAC3 (tachykinin precursor 3): involved in, IBA
- OR51E2 (olfactory receptor family 51 subfamily E member 2): involved in, IEA
- CARTPT (CART prepropeptide): involved in, ISS; IEA
- NPFF (neuropeptide FF-amide peptide precursor): involved in, IBA
- QRFP (pyroglutamylated RFamide peptide): involved in, ISS
- TBXA2R (thromboxane A2 receptor): involved in, IBA
- ID2 (inhibitor of DNA binding 2): involved in, ISS; IEA

Further genes annotated to more specific terms (6):
- SPX (spexin hormone)
- ACE (angiotensin I converting enzyme)
- AVP (arginine vasopressin)
- ADRA1A (adrenoceptor alpha 1A)
- ACE3 (angiotensin I converting enzyme 3)
- ADRB1 (adrenoceptor beta 1)

GO term: positive regulation of blood pressure
Any process in which the force of blood traveling through the circulatory system is increased.
Identifier: GO:0045777
Synonyms: up regulation of blood pressure; up-regulation of blood pressure; upregulation of blood pressure
Parent terms: is a regulation of blood pressure
Child terms with annotated genes: positive regulation of systemic arterial blood pressure (4); positive regulation of blood pressure by epinephrine-norepinephrine (2)
